tRNA (guanine(10)-N2)-methyltransferase activity
Saccharomyces cerevisiae S288C, Gene Ontology annotations

Catalysis of the reaction: guanosine(10) in tRNA + S-adenosyl-L-methionine = H+ + N(2)-methylguanosine(10) in tRNA + S-adenosyl-L-homocysteine.

Identifier: GO:0160102
Synonyms: tRNA (guanine(10)-N(2))-methyltransferase activity; tRNA (guanosine(10)-N(2))-methyltransferase activity
Parent terms: is a N-methyltransferase activity; is a tRNA (guanine) methyltransferase activity
Aspect: molecular function
Evidence codes: EXP inferred from experiment; IDA direct assay; IEA electronic annotation; IMP mutant phenotype

Genes annotated directly (2):
- TRM11 (tRNA (guanine-N2-)-methyltransferase): enables, EXP PMID:15899842; IDA PMID:15899842; IMP PMID:15899842; IEA
- TRM112 (RNA methylation protein TRM112): contributes to, IDA PMID:15899842; IMP PMID:15899842
